CTP synthase activity
Homo sapiens, Gene Ontology annotations

Catalysis of the reaction: ATP + UTP + glutamine + H20= ADP + phosphate + CTP + glutamate.

Identifier: GO:0003883
Parent terms: is a ligase activity, forming carbon-nitrogen bonds
Aspect: molecular function
Evidence codes: IBA biological aspect of ancestor; IDA direct assay; IEA electronic annotation; IGI genetic interaction; IMP mutant phenotype; TAS traceable author statement

Genes annotated directly (2):
- CTPS2 (CTP synthase 2): enables, TAS PMID:10899599; IDA PMID:16179339; IDA PMID:31873303; IEA; 1 more
- CTPS1 (CTP synthase 1): enables, IDA PMID:16179339; IGI with UniProtKB:P28274 PMID:16179339; IGI with UniProtKB:P38627 PMID:16179339; IDA PMID:17189248; 6 more
